Organism: Macaca mulatta
Source: Gene Ontology annotations
Aspect: cellular component
Evidence codes: IEA electronic annotation

Genes annotated directly (4):
- JAK2 (Janus kinase 2): is active in, IEA
- MYD88 (MYD88 innate immune signal transduction adaptor): is active in, IEA
- ARAP1 (ArfGAP with RhoGAP domain, ankyrin repeat and PH domain 1): located in, IEA
- NOD2 (nucleotide binding oligomerization domain containing 2): is active in, IEA

Further genes annotated to more specific terms (79):
- DNAJC25 (DnaJ heat shock protein family (Hsp40) member C25)
- CDH24 (cadherin 24)
- GNB3 (G protein subunit beta 3)
- GNG4 (G protein subunit gamma 4)
- CTNNA1 (catenin alpha 1)
- DNAJC6 (DnaJ heat shock protein family (Hsp40) member C6)
- GNAL (G protein subunit alpha L)
- CTNND1 (catenin delta 1)
- GNG12 (G protein subunit gamma 12)
- GNG5 (G protein subunit gamma 5)
- CDH4 (cadherin 4)
- CDH5 (cadherin 5)
- GNAT3 (G protein subunit alpha transducin 3)
- GNA13 (G protein subunit alpha 13)
- GNB1 (G protein subunit beta 1)
- APC2 (APC regulator of WNT signaling pathway 2)
- CDH17 (cadherin 17)
- CDH11 (cadherin 11)
- GNA12 (G protein subunit alpha 12)
- GNB5 (G protein subunit beta 5)
- CDH8 (cadherin 8)
- GNAI2 (G protein subunit alpha i2)
- CDH6 (cadherin 6)
- GNAT1 (G protein subunit alpha transducin 1)
- GNA15 (G protein subunit alpha 15)
- JUP (junction plakoglobin)
- TYK2 (tyrosine kinase 2)
- TIRAP (TIR domain containing adaptor protein)
- SNAP91 (synaptosome associated protein 91)
- GNG10 (G protein subunit gamma 10)
- LOC114669853
- GPR88 (G protein-coupled receptor 88)
- GNAI3 (G protein subunit alpha i3)
- C1QC (complement C1q C chain)
- CDH7 (cadherin 7)
- APC (APC regulator of WNT signaling pathway)
- GNAI1 (G protein subunit alpha i1)
- GNB4 (G protein subunit beta 4)
- DACT3 (dishevelled binding antagonist of beta catenin 3)
- GNG7 (G protein subunit gamma 7)
- GNG13 (G protein subunit gamma 13)
- TGM3 (transglutaminase 3)
- FGF22 (fibroblast growth factor 22)
- GNB2 (G protein subunit beta 2)
- GNAQ (G protein subunit alpha q)
- DCHS1 (dachsous cadherin-related 1)
- CDH18 (cadherin 18)
- GNG11 (G protein subunit gamma 11)
- GNAZ (G protein subunit alpha z)
- CDH26 (cadherin 26)
- CDH9 (cadherin 9)
- GNG2 (G protein subunit gamma 2)
- CDH3 (cadherin 3)
- CDH19 (cadherin 19)
- LOC703257
- CDH15 (cadherin 15)
- JAK1 (Janus kinase 1)
- CTNNB1 (catenin beta 1)
- CDH12 (cadherin 12)
- CDH20 (cadherin 20)
- CDH23 (cadherin related 23)
- JAK3 (Janus kinase 3)
- GNGT2 (G protein subunit gamma transducin 2)
- CDH10 (cadherin 10)
- GNA14 (G protein subunit alpha 14)
- GNA11 (G protein subunit alpha 11)
- GNAT2 (G protein subunit alpha transducin 2)
- GNGT1 (G protein subunit gamma transducin 1)
- PLEKHA4 (pleckstrin homology domain containing A4)
- GNG3 (G protein subunit gamma 3)
- CDH22 (cadherin 22)
- LOC694289
- CTNNA2 (catenin alpha 2)
- C1QB (complement C1q B chain)
- CDH13 (cadherin 13)
- PICALM (phosphatidylinositol binding clathrin assembly protein)
- CDH2 (cadherin 2)
- CDH1 (cadherin 1)
- GNAO1 (G protein subunit alpha o1)

GO term: extrinsic component of plasma membrane
The component of a plasma membrane consisting of gene products and protein complexes that are loosely bound to one of its surfaces, but not integrated into the hydrophobic region.
Identifier: GO:0019897
Synonyms: extrinsic to plasma membrane; peripheral plasma membrane protein
Parent terms: is a extrinsic component of membrane; part of plasma membrane
Child terms with annotated genes: catenin complex (30); extrinsic component of cytoplasmic side of plasma membrane (44); extrinsic component of synaptic membrane (7)
